IRF5 (interferon regulatory factor 5)
Homo sapiens, ChEA3 tissue library, liver

Content: genes co-expressed with the factor in samples of this tissue

Co-expressed genes (300):
KRTAP5-6, CD300LG, RP11-62H7.2, TRGVA, OR52N4, MRPS18CP4, TAF6L, TRBV21-1, CCS, RPS15AP7, RP11-68E19.1, CD37, RP11-463C14.1, TRBV10-1, AC006335.2, CYTH4, ISCA1P3, RP13-650G11.1, RP11-307L3.2, ITGAX, RP11-776A13.2, RP11-622A1.1, ATG16L2, RPS29P20, SLC15A3,
APOBR, AC009133.23, XRCC6P3, RP11-290P14.2, CXorf65, CCDC88B, TOLLIP, RP11-466C23.5, CTD-2550O8.7, SULT6B1, AC096582.9, FABP4, PPM1M, GRK2, ACY3, TNFRSF14, RP11-159F24.2, RIN3, TRBV6-2, NT5CP1, DNAJB1P1, RP11-710M11.1, PLCB2, AK4P4, ARHGAP4,
RPL31P57, RP11-175B9.3, LAIR1, AIP, HLA-DMA, CSTL1, TRBJ2-5, AK4P2, CHIT1, ARRDC5, FAM204CP, TRAJ22, TFEB, KCNAB2, ATP5PDP2, ARL11, NDUFV1, FGD2, KRTAP5-3, HIGD1C, RP1-81D8.4, CTB-63M22.1, TRBV3-1, FRS3, RHOG,
PIDD1, C1QC, LCN6, AC079354.6, AC083822.2, FLT3LG, DECR2, ABTB1, HSPE1P25, PABPC1P7, ZNF394, TMC8, STX4, CEACAMP3, GSTA9P, CHCT1, RP11-152C15.1, NXF1, ELOCP29, PARP10, MROH5, UBXN1, AC004066.2, PNKP, BATF,
RPL13AP17, ITGAM, INSRR, ZNHIT1, RERGL, WAS, RP11-467H10.1, CTD-2014N11.2, LSP1, ARHGAP27, TREM2, PARVG, HCK, WDR97, RPS26P3, RP11-108F13.2, PGAP2, POR, TCIRG1, RGS19, CEACAM4, RP11-101E5.7, ALDH16A1, SPI1, ACOD1,
SUB1P4, NFAM1, AL022345.10, NLRP6, TNFSF12, GPR132, LCP2, NAPRT, RHBDD2, DUX4L27, ENSAP2, MYO1F, KIF21B, SAP25, ASCL2, ICAM3, PLAAT4, NCF1, RASGRP4, NCF1C, VAV1, IL12RB1, TBX10, RBMXL2, C19orf73,
KB-1027C11.4, GMIP, ARHGEF1, ZNF575, PROKR2, AGGF1P8, TRBV9, TEX46, CORO7, C1orf115, ALDH7A1, GSDMD, C1QTNF5, PRAM1, PAOX, ADORA2A, MTATP6P26, IL10RA, PSMC1P5, PTGES3P2, NHERF2, NCF4, DXO, SMO, HLA-DOA,
CD72, C1QA, IGHM, MIIP, LRRC25, JAK3, MAP4K1, TNFRSF1B, UBA7, HCLS1, CIMAP1B, NCF1B, IFFO1, HK3, CSF1R, PRDX3P4, GPIHBP1, SH2D3C, AOX3P, LILRB2, AC092566.1, RP5-901A4.4, RP11-514P8.6, NR1H3, BNIP3P5,
OTOA, TYROBP, FGR, LLNLF-173C4.2, GOLGA6L3P, TMCO6, PRAP1, TYSND1, YY1P1, CCL3L3, NOP56P1, PIK3R5, NRROS, GSTK1, PIP4P1, FES, TRPM2, RASGRP2, TNK2, URAHP, ZNF76, FOXS1, TRARG1, D2HGDH, DEDD2,
TAPBP, RP11-407N8.4, RPL9P29, NENFP1, MAST3, NR1H2, CXCR1, ZNF786, PTPN6, GFRA2, PTAFR, PLA2G6, GPR137, THEMIS2, FMNL1, UNC93B1, ZBP1, TAPBPL, HSPA7, SGF29, ARHGAP30, RP11-261C10.7, DUS3L, IGHV3-7, RP11-613M10.9,
CTB-133G6.1, PTK2B, TRAF1, TICAM1, SLA, RNPEPL1, LINGO3, UPK3BP1, SLC11A1, TSPAN33, PLA2G4C, GIMAP5, SNRPCP14, LIMD2, EPS8L2, IFI30, NOXA1, TYMP, CD79A, HEXD, MAFB, PSME2, RABGGTA, RP11-813P10.1, HLA-F,
IGHG2, ZNF276, MAGOH2P, PIH1D1, RP11-10D7.5, TRBV4-2, SDR39U1, TPTE2P4, IGHA2, USP50, RP11-172F4.2, CICP3, RP11-517P14.7, CCR1, LAPTM5, ACBD4, FUT7, PLEKHO2, HCN3, RPL21P5, ATP2A3, CYBC1, FKBP2, RP11-29H23.7, PLD4
